Organism: Mus musculus
Source: miEAA, NPInter mature

microRNAs (10):
mmu-miR-369-3p, mmu-miR-150-3p, mmu-miR-107-3p, mmu-miR-374b-3p, mmu-miR-103-3p, mmu-miR-338-3p, mmu-miR-154-3p, mmu-miR-5127, mmu-miR-743b-3p, mmu-miR-686

microRNA set: Tmcc1
